GO term: auditory receptor cell fate commitment
Species: Mus musculus
Database: Gene Ontology annotations
Description: The process in which the cellular identity of auditory hair cells is acquired and determined.
Identifier: GO:0009912
Synonyms: auditory hair cell fate commitment
Parent terms: is a inner ear receptor cell fate commitment; part of inner ear auditory receptor cell differentiation
Child terms with annotated genes: auditory receptor cell fate specification (1); auditory receptor cell fate determination (1)
Aspect: biological process
Evidence codes: IMP mutant phenotype; NAS non-traceable author statement

Genes annotated directly (4):
- Dll1 (delta like canonical Notch ligand 1): involved in, NAS PMID:10473135; NAS PMID:10704388
- Jag2 (jagged 2): involved in, IMP PMID:10080181
- Notch1 (notch 1): acts upstream of or within, IMP (results in commitment to auditory hair cell) PMID:19154718
- Rbpj (recombination signal binding protein for immunoglobulin kappa J region): acts upstream of or within, IMP (results in commitment to cochlear inner hair cell) PMID:19154718

Further genes annotated to more specific terms (1):
Atoh1
